Organism: Homo sapiens
Source: miEAA, miRPathDB Reactome mature

microRNAs (20):
hsa-miR-100-5p, hsa-miR-125a-5p, hsa-miR-16-5p, hsa-miR-188-5p, hsa-miR-192-5p, hsa-miR-193b-3p, hsa-miR-215-5p, hsa-miR-216b-5p, hsa-miR-3126-3p, hsa-miR-3613-3p, hsa-miR-3977, hsa-miR-423-3p, hsa-miR-5003-5p, hsa-miR-605-5p, hsa-miR-633, hsa-miR-6507-3p, hsa-miR-6750-5p, hsa-miR-6822-5p, hsa-miR-885-5p, hsa-miR-92a-3p

microRNA set: Mitotic Spindle Checkpoint
